GO term: Golgi membrane
Species: Candida parapsilosis CDC317
Database: Gene Ontology annotations
Description: The lipid bilayer surrounding any of the compartments of the Golgi apparatus.
Identifier: GO:0000139
Synonyms: Golgi apparatus membrane
Parent terms: is a bounding membrane of organelle; part of Golgi apparatus
Child terms with annotated genes: mannan polymerase complex (2)
Aspect: cellular component
Evidence codes: IEA electronic annotation

Genes annotated directly: located in, IEA (7):
- CPAR2_405340 (uncharacterized protein)
- FLC2 (flavin adenine dinucleotide transporter)
- CPAR2_503660 (uncharacterized protein)
- CPAR2_403590 (glycosyltransferase family 15 protein)
- CPAR2_403020 (Zn(2+) transporter)
- CPAR2_702580 (uncharacterized protein)
- ERD1 (Erd1p)

Further genes annotated to more specific terms (2):
ANP1 MNN9
